Set: GTEx Pituitary 20-29 vs 60-69
Species: Homo sapiens
Database: Enrichr library GTEx Aging Signatures 2021
Set type: genes differentially expressed between older and younger samples
Resource: https://gtexportal.org/

Up-regulated or higher (250):
ABCB11, ADGRF1, ADIPOQ, ALOX15B, AOC4P, BCORP1, BEND2, BFSP2, BNIP3P16, BPIFA1, BPIFB1, BPIFB2, BSND, BTNL3, C13orf42, C4BPA, C6, CALML5, CASC8, CASR, CATSPER4, CCBE1, CCDC27, CCKAR, CCL19,
CD79B, CDH8, CEACAM20, CEACAM22P, CEACAM5, CHI3L2, CHL1-AS1, CHRNA1, CLDN25, CLNK, CNPY1, CRIPTO, CRPPA-AS1, CSH1, CSHL1, CSNK1G2-AS1, CSTL1, CYP24A1, CYP4F26P, DDX3Y, DEFA4, DEFA6, DEFB1, DHRS2, DMRT1,
DUXAP8, EIF1AY, ELANE, EMX1, ETV3L, EXOC1L, F13A1, FABP4, FADS6, FAM216B, FAM230A, FCAR, FCF1P5, FCGR1CP, FCGR3A, FCGR3B, FGF10-AS1, FMO6P, FSHB, GABRA2, GEM, GGT3P, GGTLC3, GJB5, GLYATL2,
GRK7, GS1-204I12.4, GSTM1, GUCY1B2, GYPA, HEMGN, HES5, HLA-DQB1-AS1, HMGB4, HNRNPA3P14, HP, HS3ST2, HSD17B2, HSD3B1, HSFX3, HTN3, HYAL4, IRX4, KDM5D, KLRD1, KMO, KRT27, KRT40, KRT8P8, KRTAP5-3,
LBP, LCN2, LDLRAD1, LHX9, LIMS1-AS1, LINC00398, LINC00552, LINC00626, LINC00858, LINC00989, LINC01087, LINC01101, LINC01198, LINC01291, LINC01443, LINC01444, LINC01638, LINC01748, LINC01985, LINC02009, LINC02054, LINC02202, LINC02232, LINC02461, LINC02539,
LINC02616, LINC02901, LINC02930, LOC100128601, LOC100129066, LOC100129878, LOC100419170, LOC100419654, LOC101926892, LOC101927450, LOC101927787, LOC101928371, LOC105371267, LOC107985688, LOC286059, LOC442497, LOC645482, LORICRIN, LUARIS, MAS1L, MED15P9, MINAR2, MMP13, MMP8, MROH2A,
MS4A3, MTATP6P26, MTND4P26, MYL10, MYLK3, MYT1L-AS1, NCKAP5-AS2, NDUFAB1P1, NENFP1, NPAS4, NR4A3, NT5DC4, OR5BH1P, OR7C1, OTOG, OVOS2P, PAX1, PAX3, PCK1, PENK-AS1, PF4, PIP, PLA2G2A, PLA2G5, PLEKHG7,
PLEKHS1, POF1B, PPBP, PPDPFL, PRB3, PRKAR1B-AS2, PRKY, PROK1, PRRT1B, PRSS56, PRTN3, PSG4, PTPRQ, RAD23BP1, REG3A, RFX6, RN7SL130P, RN7SL620P, RN7SL663P, RNA5SP155, RNASE2, RNASE3, RPL13AP12, RPL18P4, RPL32P32,
RPS2P23, RPS4Y1, RRM2P2, SAA1, SBK2, SCAND3P1, SCGB2A2, SDR16C5, SEMG2, SERPINA3, SIGLEC1, SIM1, SLC6A5, SNORA70F, SNRPCP11, STAU2-AS1, SULT1E1, SYT8, TACR1, TBX10, TBXT, TENT5D, TMC3, TMEM213, TMEM238L,
TMPRSS11A, TMSB4Y, TNFRSF11B, TNFRSF17, TNFSF14, TPRG1LP1, TTC3-AS1, TTLL2, TTTY10, TTTY14, TUBB8B, TUFMP1, UCN3, UMODL1-AS1, UNCX, UPK1B, USP32P1, USP9Y, UTY, VASH2, ZACN, ZFY, ZNF560, ZNF861P, ZSCAN4

Down-regulated or lower (250):
GATA4, ARMH2, VPS26BP1, S1PR5, PACRG-AS3, GFRA2, RPL21P89, FAM182A, LINC02702, KRT75, LOC286178, BCYRN1, ODAM, LINC00705, IRGM, SSX4B, SRP72P2, WFDC13, RPL7AP20, AIPL1, NXPH1, LOC107986115, CTAGE12P, FGF19, STRIT1,
DACH2, SPRR2E, AVP, HIF1A-AS1, CSNK2A3, NOS2P3, CSMD2, GPRACR, LINC02299, CLEC4M, UBE2R2-AS1, DOCK4-AS1, RPS28P5, FOXE1, ADRA1D, RLIMP1, RPS6P1, CNDP1, PSME2P3, LOC100421100, S100A7, SEPTIN2P1, EXOC5P1, PWRN2, LINC02249,
KRT17P3, CD1E, DEFB135, PHB1P4, SP7, TMC1, PRODH2, ERMN, MTDHP3, IFIT1B, RPL31P12, MTCO1P53, RPL9P27, CYP7A1, LINC00906, NAV2-AS4, HLA-DQA2, LINC02273, KLF17, TMEM278, SLC7A3, RPL10P7, OTP, LINC01625, LOC102724951,
XIRP1, LOC102724908, RPL31P17, GJB1, LINC01224, IL7R, UPK2, SAMSN1-AS1, KLK6, TMPRSS11E, RPL21P8, SCT, CCL22, ACSM2A, MTRF1LP1, APOBEC3B, MYOG, LOC101928517, BTLA, BTNL8, RPL7AP28, LOC100420707, IL17B, POM121L2, IFNA5,
CPXM1, LINC01639, BPIFC, TRH, LINC01858, FAM170A, LOC283731, SHH, LINC00112, RPS16P7, MTRNR2L1, SORCS3-AS1, RPL10AP9, MTND1P23, SBF1P1, RPL4P1, FAM106A, KCNK2, RPL13AP18, SNORA5B, CALHM4, DCAF13P1, FXNP2, COL13A1, LOC100129291,
GABRQ, OPTC, H2AL1Q, IGF2BP2-AS1, LINC01215, XPOTP1, RNU6-431P, SLC34A1, EIF4A1P4, SORD2P, STMN4, RPL37P6, CD300LD-AS1, TCP1P3, XIST, KRT8P49, HOXB5, LOC100130664, ERFL, ASTL, RPL7P7, FAP, C1QL2, HSPA8P7, LOC100420053,
GATD3, BRINP3, LOC100419847, LOC343052, ADGRG7, BCRP8, LOC728877, FGF7P6, OBP2A, KRT32, NAP1L1P3, HTR3C, LINC02608, ZG16, ADRB3, MTCO1P40, VSTM2B-DT, LINC00316, CDX1, UQCRBP3, LRRC38, AZGP1P1, RPL10AP2, SLC10A2, CBLN2,
SPOCK3, SYNPR, ISM2, LHX8, LINC01060, RNASE13, F8A3, DTHD1, LOC100132857, LOC102724594, ADAD1, CENPCP1, PGLYRP2, NCAPG, KRT18P65, RPL7P19, CARTPT, LOC101927690, TMEM89, SLC39A12-AS1, IYD, MED15P5, CHRM2, LRRC15, BCHE,
LINC00479, FENDRR, LINC00867, GAPDHP46, INGX, LOC389199, SMR3B, GPR52, CCT8L2, LRTM1, CYP4F60P, HSPA5P1, RPL13P12, RPL23AP18, SMG1P4, TCF24, NEUROD2, TMEM235, IL6R-AS1, RPL7P6, UGT2B10, RPS15AP19, HLA-DQB2, RPL19P21, AMBP,
ITIH2, LINC02396, LINC01545, PLPPR5, RPS3AP8, PGR, LINC00928, RPL35P3, BANF2, AMY2A, CBLN4, NPY, SLC22A6, HOXD10, CCL3L3, GLRA1, PRLH, LOC654780, COL6A4P1, RAD21-AS1, RPS4XP20, RPL21P119, ASIC2, PTGDS, CYP2C9
